# Cone-Rod Dystrophy and Hearing Loss 1

Organism: Homo sapiens
Source: Rat Genome Database disease ontology annotations
Evidence codes: IAGP association of genotype and phenotype

CRDHL1 is characterized by cone-rod dystrophy and sensorineural hearing loss, with relatively late onset of both ocular and hearing impairment. The funduscopic findings are characteristic, showing ring-shaped atrophy along the major vascular arcades that manifests on fundus autofluorescence as a hypoautofluorescent band along the vascular arcades surrounded by hyperautofluorescent borders.

Genes annotated directly (1):
- CEP78 (centrosomal protein 78): IAGP from ClinVar; IAGP from OMIM; IAGP from ClinVar PMID:17576681; 4 more

Identifier: DOID:9000376
Synonyms: CEP78-RELATED CONDITION; CEP78-RELATED DISORDERS; CRDHL1
Parent terms: is a Cone-Rod Dystrophy and Hearing Loss
